GO term: mitochondrial electron transport, NADH to ubiquinone
Species: Aspergillus nidulans FGSC A4
Database: Gene Ontology annotations
Description: The transfer of electrons from NADH to ubiquinone that occurs during oxidative phosphorylation.
Identifier: GO:0006120
Synonyms: oxidative phosphorylation, NADH to ubiquinone
Parent terms: is a aerobic electron transport chain; part of mitochondrial ATP synthesis coupled electron transport
Aspect: biological process
Evidence codes: IBA biological aspect of ancestor; IEA electronic annotation; ISO sequence orthology

Genes annotated directly (6):
- ANID_20000 (NADH-ubiquinone oxidoreductase subunit 4L): acts upstream of or within, ISO PMID:2530353
- ANID_20001 (NADH-ubiquinone oxidoreductase subunit 5): acts upstream of or within, ISO PMID:2530353
- ANID_20002 (NADH-ubiquinone oxidoreductase subunit 2): acts upstream of or within, ISO PMID:2530353
- ANID_20007 (NADH-ubiquinone oxidoreductase subunit 1): acts upstream of or within, ISO PMID:2530353
- ANID_20008 (NADH-ubiquinone oxidoreductase subunit 4): acts upstream of or within, ISO PMID:2530353
- ANID_20018 (NADH-ubiquinone oxidoreductase subunit 3): acts upstream of or within, ISO PMID:2530353

Genes annotated directly: involved in, IBA (4):
- lbsA
- ANIA_07629 (NADH dehydrogenase)
- ANIA_02414 (protein ndiD)
- ANIA_05703 (NuoI/complex I 23 kDa subunit family protein)

Genes annotated directly: involved in, IEA (4):
ANIA_01063, ANIA_03467, ANIA_05670, ANIA_06077
